Organism: Homo sapiens
Source: TransmiR v3, literature

Activated microRNAs (1):
- hsa-mir-22: feedback loop; PMID 28231399

Repressed microRNAs (1):
- hsa-mir-455: MCF7;MDA-MB-231, ChIP, Luciferase reporter assay; PMID 31492753

Transcription factor: MTA1 (metastasis associated 1)
